AKAP6
Homo sapiens, miEAA, miRTarBase mature

microRNAs (23):
- hsa-miR-1257
- hsa-miR-1276
- hsa-miR-1303
- hsa-miR-193b-5p
- hsa-miR-197-3p
- hsa-miR-3187-3p
- hsa-miR-3929
- hsa-miR-411-5p
- hsa-miR-4311
- hsa-miR-4435
- hsa-miR-4478
- hsa-miR-4687-3p
- hsa-miR-4695-3p
- hsa-miR-4701-5p
- hsa-miR-4716-5p
- hsa-miR-4755-3p
- hsa-miR-4781-3p
- hsa-miR-483-5p
- hsa-miR-548s
- hsa-miR-583
- hsa-miR-588
- hsa-miR-6832-5p
- hsa-miR-7974
